Organism: Danio rerio
Source: FishEnrichr library Phenotype GeneRIF Predicted zscore
Set type: genes predicted for the term from their co-expression with genes already linked to it

Genes (83):
stm, id1, vrtn, fzd2, pcdh18b, efnb2b, snu13b, ror2, znf503, nog1, ddx39ab, tbx16, foxc1b, wnt11, yap1, amotl2a, dlx3b, sfrp1a, hes6, gcm2, rbmx, gpc4, bmp2a, rhbg, snw1,
vgll4l, pax9, prickle1b, snai1a, dlx5a, hdac1, sox11a, slc43a1a, vox, eve1, ackr3b, gata3, ybx1, dvl2, fgf3, atp1a1a.2, net1, fbl, barx1, smo, gbx1, dkc1, jam3b, bms1, wnt5b,
apela, rac1a, nkx3-2, sox32, boc, dcaf7, lft2, wls, clcn2c, cldne, znf703, ajuba, foxi3a, dlx1a, tbxta, itga5, elavl1a, gsc, fzd7b, leo1, ryk, pnn, dpy30, arf1, brd2a,
sae1, fgfr1a, smarca4a, ccnd1, bmp2b, ssrp1a, etv4, bmp4

Gene list: pectoral fin morphogenesis
